GO term: striatum development
Species: Gallus gallus
Database: Gene Ontology annotations
Description: The progression of the striatum over time from its initial formation until its mature state. The striatum is a region of the forebrain consisting of the caudate nucleus, putamen and fundus striati.
Identifier: GO:0021756
Synonyms: neostriatum development; striate nucleus development
Parent terms: is a animal gross anatomical part developmental process; part of subpallium development
Child terms with annotated genes: caudate nucleus development (1); putamen development (1); striatal medium spiny neuron differentiation (1)
Aspect: biological process
Evidence codes: IEA electronic annotation

Genes annotated directly (1):
- CNTNAP2 (contactin associated protein 2): involved in, IEA

Further genes annotated to more specific terms (2):
FOXP2 INHBA
